Organism: Rattus norvegicus
Source: Reactome, Enrichment Map gene sets
Note: members projected from human orthologs

Genes (3):
- Ntf3 (neurotrophin 3)
- Plcg1 (phospholipase C, gamma 1)
- Ntrk3 (neurotrophic receptor tyrosine kinase 3)

Pathway: Activated NTRK3 signals through PLCG1
Identifier: 10187005
